microRNA set: Regulation of gene expression in beta cells
Species: Homo sapiens
Database: miEAA, miRPathDB Reactome mature

microRNAs (14):
- hsa-miR-126-3p
- hsa-miR-138-5p
- hsa-miR-143-3p
- hsa-miR-184
- hsa-miR-223-3p
- hsa-miR-2861
- hsa-miR-29b-1-5p
- hsa-miR-365a-3p
- hsa-miR-4263
- hsa-miR-576-5p
- hsa-miR-6072
- hsa-miR-6891-3p
- hsa-miR-708-5p
- hsa-miR-92b-5p
